# bile duct adenocarcinoma

Organism: Homo sapiens
Source: Harmonizome dataset DISEASES Text-mining Gene-Disease Association Evidence Scores
Set type: disease
Association: gene-disease associations from automated text-mining of biomedical literature
Measurement: association by text-mining

A bile duct carcinoma that derives_from epithelial cells of glandular origin. (Human Disease Ontology, DOID_4896)

Genes (420):
KRT7 PPFIBP2 AFP KRT19 KRT20 MUC1 MUC2 MUC5B TP53 KRAS NRAS ALPG ALPP ALPL CLTC HRAS S100P GPC3 CDH1 SHC3 PTGS2 PTPRE AKT1 MUC6 EGFR
MET CCND1 ERBB2 ROS1 CDX2 ANXA8L1 IDH1 SMUG1 BTC IL6 S100A4 GOPC ALB PROM1 MUC4 OSBPL7 IDH2 BAX MMP9 ASPH MMP7 BICC1 MBD2 KRT8 SPATA20
CASP3 SHC2 FBN2 STAT3 VEGFC TFF1 GOT1 CDH2 TDRD5 SHTN1 NCAM1 GOT2 DCAF12 GGT2P TMC5 METAP2 CDKN2A PCNA BIRC5 SMAD4 CTSL PTEN TMEM11 CTSF SDCBP2
ZSCAN18 NR1H4 PGRMC1 GGT1 GLIPR2 NEK2 SLC29A1 SAV1 ANXA8 NOTCH1 EZH2 EPCAM RECK BLVRB HDGF TOB2 MTOR MDM2 RNF17 TFF2 CYP1A2 FSCN1 AHR TNFSF10 ABCB4
OSBPL8 INTS9 PCCA F2 CALM3 CALM2 BCL2L1 DNAH1 CALM1 ASXL1 NEK8 SFN NAE1 CD24 FAR2 MIR21 CD44 BMI1 COX6CP4 MMP2 SLC22A1 RNGTT RASGEF1A CCT6A OSBP2
VEGFA RHOC CDKN1B RASSF1 GNAT3 PDCD4 SMYD3 L1CAM MSLN ABCC2 RABGAP1L FSCN3 BUD23 PIK3CA XIAP CD34 EBAG9 MARCKS ABCB1 CES1 TNC OPCML WNT2 FSCN2 ABCC3
LGALS1 NPY1R CLDN4 PRKAR2B AMBRA1 DPYD ERBIN FASLG UBE2M CDH17 BCL2 GNAS NTM RAC1 ABCG2 TDRD1 SPRR2A TACC3 CXXC1 NAT1 TYMP CCNB1 ERRFI1 WNT3 ANXA5
TGFBR2 MUC7 CTNNB1 CEACAM6 KIF18A IL12A TYMS AHCYL1 CIP2A PER1 H3-7 RPLP2 ZNF135 MAP3K2 ABCB11 UBA3 H3-3B H3-3A SLC7A6 FHIT OGG1 MT1M TWIST1 TSPAN2 LGALS3
GSTO1 CYP1A1 RAD51AP1 PSMD10 MIR95 HGF S1PR2 CASP8 PRKAR1A ABCC1 RUNX3 CLEC3A HOXB7 PTHLH VHL HPCAL1 CLEC2B EIF2AK3 ITIH1 CXCL3 EIF3A RAC3 GLI1 MIR221 FHL1
FGFR4 NEUROG1 PARP1 WTAP TFF3 PDGFD CLEC10A ANXA10 FGGY ZHX2 CCL15 CHST4 SLC7A5 CKAP4 CAPG LOXL2 SLC38A1 ORM2 FUT3 AQP1 YAP1 TNF CXCL12 MLH1 PSMC6
TGFB1 PGAM1 SFRP1 IRX6 TERT AGR3 MUTYH KRT9 MTNR1A CDK6 COPS5 CHGA TNFRSF10A MDK SYP SUZ12 SCTR TEP1 MUC16 PBK GSTA3 GOLM1 GSTA2 GSTA4 HIF1A
MAPK13 MIR146A FKBP9 GSTA1 GRN FKBP7 CASP4 PER3 HOXA1 DAPK1 NOTCH2 ANXA4 VSIG4 FKBP3 NOTCH2NLA OVGP1 TSPAN1 SCG3 RRM1 MAPK3 PTER FGFR2 MIB1 LYVE1 EIF4E
ABCC11 PER2 HOXA2 MAL2 EREG FKBP6 SPP1 OSBP LIPA PTGES CFLAR KLB ANXA2 DNMT1 KRT17 USP14 ANXA1 MTA1 IRX3 ITGA2 CASP9 ENO1 CLDN10 SLC5A7 SLC5A5
CXCR4 MUC13 RPSA KIF2C NUDT1 GPR55 RAB11A PXN NKX2-1 HPGD GPRC5A CEACAM8 CKS2 TIMP2 CKS1B EPS8 JUN EFNB2 SMO IGF2 SALL4 EIF4EBP1 PLK3 CEACAM1 ROBO2
ARID1A MAP3K8 WWOX S100A6 PLAAT4 PDLIM7 TBX1 RB1 HCCS PTH GSTO2 IGF1R CDO1 DLK1 TNFRSF9 NTHL1 FOXP3 ELOB GPR17 MTSS1 LHB DCT ACTA1 CHRM3 TCF4
RCC1 MARS1 CALB2 NCOA1 FXYD3 HMGA1 UGT2B11 SLC43A2 MAGEA3 CLDN18 BMX RPS6KB2 CXCL5 UGT2B4 FABP5 RERE CA10 HOMER1 ANKK1 RGMB COX5A BGN TPH1 CAPNS1 MIR214
MSH2 CDKN2B PCYT1A MIR22 TYRO3 SDHB CHFR ROBO1 CEACAM5 NGF EHF FAXDC2 PTK7 IVL LAMC2 CLDN11 CD151 DEFB1 IGF2BP3 RNF43
